Organism: Mus musculus
Source: Rat Genome Database disease ontology annotations
Evidence codes: EXP inferred from experiment; IAGP association of genotype and phenotype; IDA direct assay; IEP expression pattern; IGI genetic interaction; IMP mutant phenotype; ISO sequence orthology

Genes annotated directly (247):
- A2m: ISO PMID:15167684; ISO PMID:9843780
- Abcd4: ISO from ClinVar PMID:22922874
- Abo: severity, ISO PMID:4375858
- Ace: susceptibility, ISO PMID:19143971
- Adipoq: IEP PMID:21962804; IMP PMID:19481767; ISO PMID:16488436
- Adm: ISO from CTD PMID:14766677; ISO PMID:20132852 | treatment, ISO PMID:19009024; ISO PMID:20132852
- Adora2a: ISO from CTD PMID:27757725
- Adora2b: ISO from CTD PMID:27757725
- Adra2a: disease progression, ISO PMID:19894027
- Adrb2: ISO PMID:10409266; ISO PMID:16603198
- Adrb3: ISO PMID:17999941
- Ager: treatment, ISO PMID:19623040
- Alas1: ISO PMID:12627002
- Alb: disease progression, ISO PMID:22801198
- Aldh2: treatment, ISO PMID:17607160
- Angpt1: ISO from CTD PMID:16005988
- Apoa1 (apolipoprotein A-I): treatment, ISO PMID:19561306
- Arg2: ISO PMID:9635249
- Atm: treatment, IMP PMID:24184056
- Atp2a1: ISO PMID:28446393
- Baat: ISO PMID:7575455
- Bad: ISO PMID:24011917 | treatment, ISO PMID:22683079
- C3: IEP PMID:24154627; ISO PMID:3339873
- C5ar1: ISO PMID:18648551 | disease progression, ISO PMID:12897064
- C6: severity, ISO PMID:15638131
- Cacna1s: ISO PMID:28044347
- Camp: ISO PMID:17142779
- Casp12: ISO from ClinVar
- Casp3: ISO from CTD PMID:16003065 | treatment, ISO PMID:29180187
- Casp6: ISO PMID:11086028
- Casp8: ISO PMID:18570579 | treatment, ISO PMID:29180187
- Casp9 (caspase 9): treatment, ISO PMID:29180187
- Cast: ISO PMID:15563579
- Cat (catalase): severity, ISO PMID:15836852
- Cbs: susceptibility, ISO PMID:26508567
- Ccl11: ISO PMID:21652218
- Ccl2: ISO PMID:19111613
- Ccl4: severity, ISO PMID:21208283
- Ccl5: ISO PMID:18290317
- Cd163: ISO PMID:24637679
- Cd1d1: treatment, IMP PMID:14572776
- Cd209a: IMP PMID:23254286
- Cd274: ISO PMID:29661225; ISO PMID:30595665 | disease progression, ISO PMID:27156867; ISO PMID:29702526
- Cd28: severity, ISO PMID:17989345
- Cd36: IMP PMID:22327076
- Cd40: ISO PMID:20473113
- Cd40lg: ISO PMID:20933523
- Cdkn1a (cyclin dependent kinase inhibitor 1A): ISO PMID:10451498
- Cebpb: ISO PMID:11792653
- Cebpd: ISO PMID:11792653
- Cfb: treatment, IMP PMID:24154627
- Cfh: ISO PMID:20132852 | treatment, ISO PMID:19009024; ISO PMID:20132852
- Cpb2 (carboxypeptidase B2): ISO PMID:15497025
- Crh: ISO PMID:21549066
- Crp: ISO PMID:19060982; ISO PMID:21797109
- Cs: ISO PMID:25299715
- Csf2: ISO PMID:10664226
- Csf3: ISO from CTD PMID:17505274 | treatment, ISO PMID:8706460
- Cttn: severity, ISO PMID:35181549
- Cx3cr1: ISO PMID:19733456
- Cxcl15: exacerbates, ISO PMID:31818332
- Cxcl2: IMP PMID:9284162
- Cxcl5: IEP PMID:9284162
- Cxcr2: ISO from CTD PMID:17138957
- Cyp1a1: ISO PMID:15665729
- Cyp1a2: ISO PMID:15665729; ISO PMID:18360687
- Cyp2b10 (cytochrome P450, family 2, subfamily b, polypeptide 10): ISO PMID:15665729
- Cyp2e1: ISO PMID:15665729
- Cyp2j6: ISO PMID:15190971
- Cyp2j9 (cytochrome P450, family 2, subfamily j, polypeptide 9): ISO PMID:15190971
- Defb2: treatment, ISO PMID:17177330
- Edn1: ISO PMID:10838194
- Eif2b5: ISO PMID:12376332
- Eif2s1: ISO PMID:8141277
- Eif4e: ISO PMID:17709445
- Elane: IMP PMID:9585238
- Elovl4: ISO from ClinVar
- Entpd1: ISO PMID:22645477
- Ep300: ISO PMID:20538901
- Esr2: ISO PMID:16755255
- F11: ISO PMID:12000738
- F2 (coagulation factor II): ISO PMID:12361199 | treatment, ISO PMID:19705256
- F3: ISO PMID:9875912 | treatment, ISO PMID:26311287
- F5: severity, ISO PMID:16235188 | treatment, ISO PMID:12000738
- F7: ISO PMID:3660344 | treatment, ISO PMID:12000738
- F9: treatment, ISO PMID:12000738
- Fars2: ISO from ClinVar PMID:25741868
- Fas: ISO PMID:17899301
- Fasl: ISO PMID:17899301
- Fga: ISO PMID:24667622
- Fgfr2: ISO from ClinVar PMID:11781872
- Flt1: disease progression, ISO PMID:21219633
- Foxp3: severity, ISO PMID:25403265
- Fyn: ISO PMID:9551931
- Gas6: ISO PMID:16374177
- Gata3: severity, ISO PMID:25403265
- Gc: disease progression, ISO PMID:12545009
- Gch1 (GTP cyclohydrolase 1): treatment, ISO PMID:12441764; ISO PMID:29428597
- Gfer: ISO PMID:23073658
- Ghr: ISO PMID:11126270
- Ghrl: ISO PMID:15155262
- Ghsr: disease progression, ISO PMID:15155262
- Gja5: ISO PMID:15942348
- Gp1ba: exacerbates, IMP PMID:24150174
- Gpt: treatment, ISO PMID:25243423; ISO PMID:26814114
- Grin2a: ISO PMID:19837828
- Grk2: ISO PMID:16849637
- Grk5: ISO PMID:16849637
- Gsk3b: ISO PMID:20926980
- Gsn: ISO PMID:9142022
- Havcr1: disease progression, ISO PMID:23131280
- Hc: ISO PMID:14688199; ISO PMID:18648551
- Hdac4: ISO PMID:23925573
- Hdac6: ISO PMID:20538901
- Hmgb1: ISO from CTD PMID:19265175 | treatment, IEP PMID:20936717; ISO PMID:19623040
- Hmgcs2: ISO from ClinVar PMID:25741868
- Hpgd: IEP PMID:9603077
- Hspd1 (heat shock protein 1 (chaperonin)): ISO PMID:16483253; ISO PMID:23143056
- Htra2: treatment, ISO PMID:23557966
- Icam1: ISO PMID:20451670
- Ido1: treatment, IMP PMID:25114116
- Ifna2: ISO from CTD PMID:3597002
- Ifng: ISO PMID:27598601; ISO from CTD PMID:9806674 | treatment, ISO PMID:28711488
- Ikzf1: ISO from ClinVar PMID:25741868
- Ikzf3: ISO from ClinVar PMID:25741868
- Il10 (interleukin 10): IEP PMID:28108420; ISO from CTD PMID:11441115; ISO PMID:19371254 | treatment, IDA PMID:27488951; ISO PMID:24055021
- Il12b: ISO PMID:15776385
- Il13: IMP PMID:10679115; ISO PMID:21159497
- Il16: IEP PMID:19641139
- Il17a: ISO PMID:15776385
- Il17d: severity, IDA PMID:31634237 | treatment, IMP PMID:31634237; ISO PMID:31634237
- Il1b: ISO PMID:17529909; ISO from CTD PMID:32062619 | treatment, ISO PMID:21429520
- Il1rl1: severity, IMP PMID:30001716
- Il1rn (interleukin 1 receptor antagonist): IEP PMID:20454520; ISO PMID:10048466; ISO PMID:8196140 | disease progression, ISO PMID:11876758 | severity, ISO PMID:17014550 | susceptibility, ISO PMID:22882323
- Il22: ISO PMID:19664145
- Il27: IEP PMID:20493722; ISO PMID:18227999 | disease progression, ISO PMID:30268141 | exacerbates, ISO PMID:22965735 | severity, IMP PMID:26767500
- Il33: IEP PMID:29672927; IEP PMID:29935165; IMP PMID:29672927; 1 more | severity, ISO PMID:25665614
- Il4: ISO PMID:25403265
- Il6 (interleukin 6): ISO PMID:19079684; ISO PMID:27598601; ISO from CTD PMID:32062619 | treatment, ISO PMID:25317848
- Irak4: ISO PMID:23073793
- Irs1: ISO PMID:19781177
- Itga4: ISO PMID:19011162
- Itgam: exacerbates, ISO PMID:9151199
- Jak2: treatment, ISO PMID:24228589
- Keap1: IMP PMID:21799073
- Klkb1: ISO PMID:22352684
- Klrk1: susceptibility, IMP PMID:28087665
- Lbp: ISO from CTD PMID:22167001 | disease progression, ISO PMID:19718443
- Lcn2: exacerbates, IMP PMID:22786765
- Lep: ISO PMID:18575315
- Lipc: ISO PMID:2113037
- Lta: ISO from CTD PMID:22977509
- Ltf: ISO PMID:23425819
- Mapk1: ISO from CTD PMID:15489642
- Mapk3 (mitogen-activated protein kinase 3): ISO from CTD PMID:15489642
- Mapk8: treatment, ISO PMID:14662889
- Mbl2: susceptibility, ISO PMID:22882323
- Mfn2: ISO PMID:24720571
- Mif: ISO PMID:17585860; ISO from CTD PMID:9892616
- Mir143: exacerbates, ISO PMID:30546393
- Mir146: IEP PMID:26048146
- Mir155 (microRNA 155): IEP PMID:29979224; ISO PMID:27434558
- Mir223: ISO PMID:24680405
- Mir483: ISO from CTD PMID:32062619
- Mir494: ISO PMID:31002148
- Mmp1a (matrix metallopeptidase 1a (interstitial collagenase)): ISO PMID:23478082
- Mmp1b: ISO PMID:23478082
- Mmp2: treatment, ISO PMID:23479197
- Mmp9: ISO from CTD PMID:16003065 | treatment, ISO PMID:23479197
- Mpo: IMP PMID:18424617
- mt-Cytb: ISO PMID:6128308
- Mt1 (metallothionein 1): EXP from CTD PMID:17374846
- Mt2: EXP from CTD PMID:17374846
- Mtor: ISO PMID:20577146
- Mylk (myosin, light polypeptide kinase): ISO PMID:16399953
- Ndufb8: ISO PMID:22952679
- Nefh: severity, ISO PMID:30677080
- Nefl: disease progression, ISO PMID:30677080
- Nfkbia (nuclear factor of kappa light polypeptide gene enhancer in B cells inhibitor, alpha): treatment, ISO PMID:14662889
- Nlrp3: ISO from CTD PMID:36627344
- Nod2: ISO PMID:24059417 | susceptibility, ISO PMID:21460759
- Nos1: ISO PMID:17191663
- Nos2: IDA PMID:21184738; ISO PMID:15665729; ISO from CTD PMID:17138957
- Nos3: ISO PMID:17999941; ISO from CTD PMID:20035746
- Nox1: ameliorates, IMP PMID:22982050
- Nr3c1: IEP PMID:21057058 | treatment, ISO PMID:21787473
- Otc: ISO PMID:10353541
- Pdcd1: ISO PMID:29661225; ISO PMID:30595665 | disease progression, IMP PMID:19332785; ISO PMID:27156867; ISO PMID:29702526
- Pdcd1lg2: ISO PMID:29661225
- Pecam1 (platelet/endothelial cell adhesion molecule 1): disease progression, IEP PMID:22451518
- Pgf: IEP PMID:16702604
- Pik3cg: IMP PMID:20508212
- Pkd1: ISO from ClinVar PMID:18791038
- Pla2g4a: ISO PMID:9879654
- Plat: treatment, ISO PMID:12000738
- Plau: disease progression, ISO PMID:21219633
- Plaur: ISO PMID:22550400
- Pnpo: ISO from ClinVar PMID:19759001
- Pogz: ISO from ClinVar PMID:25741868
- Ppara (peroxisome proliferator activated receptor alpha): severity, IAGP PMID:22089192
- Ppargc1a: IEP PMID:20647557
- Ppargc1b: IEP PMID:20647557
- Ppia: treatment, IMP PMID:29680745
- Prkcq: ISO PMID:11735277
- Proc: ISO from CTD PMID:11820775 | disease progression, ISO PMID:15241104 | treatment, ISO PMID:22940033
- Pvt1: ISO PMID:30546393
- Rac1: ISO PMID:33174038
- Rela (Rela proto-oncogene, NFKB subunit): ISO PMID:17626913
- Retn: ISO PMID:19545363
- Ripk3: ameliorates, IGI PMID:32152555; IMP PMID:22195746
- Rpl4: ISO from CTD PMID:27978524
- Rpl9: ISO from CTD PMID:27978524
- Rxra: ISO PMID:17483744; ISO PMID:19008781
- Ryr1: ISO PMID:18520643; ISO PMID:28044347
- S100b: ISO PMID:19809934
- Sell (selectin, lymphocyte): ISO PMID:15677732; ISO PMID:16026013
- Selp: IEP PMID:20690979
- Serpine1 (serine (or cysteine) peptidase inhibitor, clade E, member 1): ISO PMID:19753144 | treatment, ISO PMID:12000738
- Slc35a2: ISO from ClinVar PMID:25741868
- Slc38a2: ISO PMID:20338592
- Slco1b2: ISO PMID:10500057
- Socs1: ISO PMID:11312157; ISO PMID:12644450
- Socs2 (suppressor of cytokine signaling 2): ISO PMID:12644450
- Socs3: ISO PMID:11312157; ISO PMID:12644450
- Sod1: ISO PMID:26266917
- Sod2: ISO PMID:26266917
- Sod3: ISO PMID:26266917
- Stat1 (signal transducer and activator of transcription 1): ISO PMID:17067487
- Stat2: ISO from ClinVar PMID:23391734
- Stat3: treatment, ISO PMID:24228589
- Stat4: IMP PMID:11257135
- Stat6: severity, IMP PMID:11257135
- Tbx21: severity, ISO PMID:25403265
- Tfpi: ISO PMID:15497025
- Tgfb1: ISO from CTD PMID:16003065
- Tgfbi: ISO from CTD PMID:27887929
- Thbd: ISO PMID:17577447
- Tlr2 (toll-like receptor 2): ISO PMID:12831613; ISO PMID:14604479; ISO PMID:19489280
- Tlr4: ISO PMID:14604479; ISO PMID:19489280; ISO from CTD PMID:20624996
- Tlr6: ISO PMID:31002148
- Tnf: ISO from CTD PMID:15489642; ISO PMID:15665729; ISO PMID:19695174 | treatment, IDA PMID:27488951; ISO PMID:24055021
- Tnfrsf13b: ISO from ClinVar PMID:16007086
- Top2a (topoisomerase (DNA) II alpha): ISO from CTD PMID:27978524
- Tpp2: ISO PMID:12147224
- Trem1: ISO PMID:22996209 | disease progression, ISO PMID:22809118 | treatment, ISO PMID:22147417
- Tslp: disease progression, IEP PMID:26934097 | treatment, IMP PMID:24990542
- Xdh: treatment, ISO PMID:19751566

Shown not to apply (1):
- Ripk3 : no association, IMP PMID:23835476

Further genes annotated to more specific terms (140):
- Hfe (homeostatic iron regulator)
- mt-Nd1 (NADH dehydrogenase 1, mitochondrial)
- Irak3 (interleukin-1 receptor-associated kinase 3)
- Cps1 (carbamoyl-phosphate synthetase 1)
- Slpi (secretory leukocyte peptidase inhibitor)
- Il20ra (interleukin 20 receptor, alpha)
- Ptgs2 (prostaglandin-endoperoxide synthase 2)
- Asl (argininosuccinate lyase)
- Abcb11 (ATP-binding cassette, sub-family B member 11)
- Map2 (microtubule-associated protein 2)
- Pik3cd (phosphatidylinositol-4,5-bisphosphate 3-kinase catalytic subunit delta)
- Thpo (thrombopoietin)
- Pparg (peroxisome proliferator activated receptor gamma)
- Sparc (secreted acidic cysteine rich glycoprotein)
- Ptger2 (prostaglandin E receptor 2 (subtype EP2))
- Abcb1b (ATP-binding cassette, sub-family B member 1B)
- Gnas (GNAS complex locus)
- Ren1 (renin 1 structural)
- Abcc8 (ATP-binding cassette, sub-family C member 8)
- Pcsk1 (proprotein convertase subtilisin/kexin type 1)
- Cish (cytokine inducible SH2-containing protein)
- Pla2g7 (phospholipase A2, group VII (platelet-activating factor acetylhydrolase, plasma))
- Magel2 (MAGE family member L2)
- Pcsk2 (proprotein convertase subtilisin/kexin type 2)
- Tirap (toll-interleukin 1 receptor (TIR) domain-containing adaptor protein)
- Muc2 (mucin 2)
- Igfbp3 (insulin-like growth factor binding protein 3)
- Timp3 (tissue inhibitor of metalloproteinase 3)
- Mme (membrane metallo endopeptidase)
- Tubb3 (tubulin, beta 3 class III)
- Ccr1 (C-C motif chemokine receptor 1)
- Myh6 (myosin, heavy polypeptide 6, cardiac muscle, alpha)
- Ogg1 (8-oxoguanine DNA-glycosylase 1)
- Hmgcr (3-hydroxy-3-methylglutaryl-Coenzyme A reductase)
- Igfals (insulin-like growth factor binding protein, acid labile subunit)
- Aqp1 (aquaporin 1)
- Ephx2 (epoxide hydrolase 2, cytoplasmic)
- Epo (erythropoietin)
- Il20rb (interleukin 20 receptor beta)
- H2-Eb1 (histocompatibility 2, class II antigen E beta)
- Casp1 (caspase 1)
- Slc38a3 (solute carrier family 38, member 3)
- Tbxa2r (thromboxane A2 receptor)
- Pck2 (phosphoenolpyruvate carboxykinase 2 (mitochondrial))
- Slc38a5 (solute carrier family 38, member 5)
- Ido2 (indoleamine 2,3-dioxygenase 2)
- Hmox1 (heme oxygenase 1)
- Cckbr (cholecystokinin B receptor)
- Adamts1 (ADAM metallopeptidase with thrombospondin type 1 motif 1)
- Ptgis (prostaglandin I2 (prostacyclin) synthase)
- Ache (acetylcholinesterase)
- Mc2r (melanocortin 2 receptor)
- Adk (adenosine kinase)
- Cxcl1 (C-X-C motif chemokine ligand 1)
- Nfe2l2 (nuclear factor, erythroid derived 2, like 2)
- Il2rb (interleukin 2 receptor, beta chain)
- Slc7a5 (solute carrier family 7 (cationic amino acid transporter, y+ system), member 5)
- Ptx3 (pentraxin related gene)
- Crebbp (CREB binding protein)
- Casp7 (caspase 7)
- Slc18a3 (solute carrier family 18 (vesicular monoamine), member 3)
- Abcb1a (ATP-binding cassette, sub-family B member 1A)
- Col4a5 (collagen, type IV, alpha 5)
- Ptger4 (prostaglandin E receptor 4 (subtype EP4))
- Pla2g2a (phospholipase A2, group IIA (platelets, synovial fluid))
- Adipor2 (adiponectin receptor 2)
- Fancc (Fanconi anemia, complementation group C)
- Vcam1 (vascular cell adhesion molecule 1)
- Eno2 (enolase 2, gamma neuronal)
- Htr2a (5-hydroxytryptamine (serotonin) receptor 2A)
- Itih4 (inter alpha-trypsin inhibitor, heavy chain 4)
- Parp1 (poly (ADP-ribose) polymerase family, member 1)
- Hsf1 (heat shock factor 1)
- Il19 (interleukin 19)
- Ephb2 (Eph receptor B2)
- Kmt2d (lysine (K)-specific methyltransferase 2D)
- Bcl2 (B cell leukemia/lymphoma 2)
- Igfbp5 (insulin-like growth factor binding protein 5)
- Cd14 (CD14 antigen)
- Tdo2 (tryptophan 2,3-dioxygenase)
- Alox5 (arachidonate 5-lipoxygenase)
- Serping1 (serine (or cysteine) peptidase inhibitor, clade G, member 1)
- Tbce (tubulin-specific chaperone E)
- Sftpb (surfactant associated protein B)
- Myh7 (myosin, heavy polypeptide 7, cardiac muscle, beta)
- Prkn (parkin RBR E3 ubiquitin protein ligase)
- Serpinf1 (serine (or cysteine) peptidase inhibitor, clade F, member 1)
- Itga2b (integrin alpha 2b)
- Itgb3 (integrin beta 3)
- Pck1 (phosphoenolpyruvate carboxykinase 1, cytosolic)
- F8 (coagulation factor VIII)
- Bst2 (bone marrow stromal cell antigen 2)
- Abcc2 (ATP-binding cassette, sub-family C member 2)
- Ptafr (platelet-activating factor receptor)
- H2-Ea (histocompatibility 2, class II antigen E alpha)
- Ltc4s (leukotriene C4 synthase)
- Cx3cl1 (C-X3-C motif chemokine ligand 1)
- Hspa1b (heat shock protein family A (Hsp70) member 1B)
- Rnaseh2a (ribonuclease H2, large subunit)
- Prkaa1 (protein kinase, AMP-activated, alpha 1 catalytic subunit)
- Ahr (aryl-hydrocarbon receptor)
- Hspa9 (heat shock protein family A (Hsp70) member 9)
- Mir21a (microRNA 21a)
- Lpcat1 (lysophosphatidylcholine acyltransferase 1)
- Akp3 (alkaline phosphatase 3, intestine, not Mn requiring)
- Npy (neuropeptide Y)
- Ass1 (argininosuccinate synthetase 1)
- Actc1 (actin, alpha, cardiac muscle 1)
- Mc4r (melanocortin 4 receptor)
- Stat5b (signal transducer and activator of transcription 5B)
- Pf4 (platelet factor 4)
- Mmp3 (matrix metallopeptidase 3)
- Igf1 (insulin-like growth factor 1)
- Fcgr3 (Fc receptor, IgG, low affinity III)
- Vwf (Von Willebrand factor)
- Il1a (interleukin 1 alpha)
- Ptger3 (prostaglandin E receptor 3 (subtype EP3))
- F12 (coagulation factor XII (Hageman factor))
- Gsr (glutathione reductase)
- Zc3h12a (zinc finger CCCH type containing 12A)
- Slc22a1 (solute carrier family 22 (organic cation transporter), member 1)
- Igfbp1 (insulin-like growth factor binding protein 1)
- Mt3 (metallothionein 3)
- Akt1 (Akt serine/threonine kinase 1)
- Nppc (natriuretic peptide type C)
- Agtr2 (angiotensin II receptor, type 2)
- Atp5f1a (ATP synthase F1 subunit alpha)
- Agtr1a (angiotensin II receptor, type 1a)
- Slc22a2 (solute carrier family 22 (organic cation transporter), member 2)
- Mapk14 (mitogen-activated protein kinase 14)
- Atf2 (activating transcription factor 2)
- Aldoa (aldolase A, fructose-bisphosphate)
- Apob (apolipoprotein B)
- Psmb9 (proteasome (prosome, macropain) subunit, beta type 9 (large multifunctional peptidase 2))
- Bax (BCL2-associated X protein)
- Tbxas1 (thromboxane A synthase 1, platelet)
- Apoe (apolipoprotein E)
- Bche (butyrylcholinesterase)
- Serpinc1 (serine (or cysteine) peptidase inhibitor, clade C (antithrombin), member 1)
- Ptger1 (prostaglandin E receptor 1 (subtype EP1))

Disease: Sepsis
Systemic inflammatory response syndrome with a proven or suspected infectious etiology. When sepsis is associated with organ dysfunction distant from the site of infection, it is called severe sepsis. When sepsis is accompanied by HYPOTENSION despite adequate fluid infusion, it is called SEPTIC SHOCK.
Identifier: DOID:9004484
Synonyms: blood poisoning; Pyaemia; Pyaemias; Pyemia; Pyemias; pyohemia
Parent terms: is a Systemic Inflammatory Response Syndrome
Child terms with annotated genes: bacterial sepsis (181); toxic shock syndrome (61); Fungemia (4); Neonatal Sepsis (12); Viremia (5)
